L1 larva Ce
Caenorhabditis briggsae, WormBase development annotations

The first stage larva. At 25 Centigrade, it ranges 14-25.5 hours after fertilization, 0-11.5 hours after hatch.

Identifier: WBls:0000024
Parent terms: is a occurrent; is a L1; part of larva Ce

Genes expressed at this stage (2):
- CBG11663: WBPaper00035320
- Cbr-ges-1 (Protein CBR-GES-1): WBPaper00004994
